# ZNF671 (zinc finger protein 671)

Organism: Homo sapiens
Source: ChEA3 tissue library, hematopoietic
Content: genes co-expressed with the factor in samples of this tissue

Co-expressed genes (300):
RP11-665E10.3 FCF1P5 CYP2T3P SALL2 KAT5 TSGA10IP ALOX15B MTATP6P26 CEP85 EIF4A1P8 TRIM32 AVPR1B RP11-762I7.5 GAS2L1 CD99L2 RP11-93K22.1 TRIM60P3Y AC005522.6 RPL19P18 PIGZ KRT8P45 KRT8P8 MTCO3P29 GLYATL1B CNTN5
NPM1P45 RPL23AP77 PLAG1 RPL23AP38 DRC11 MCRIP2P1 BMP15 TMEM63A AC003002.4 ALG3 CTC-360J11.5 CYP2T1P RP5-1106H14.1 EIF4HP2 RP11-409O11.3 VN1R17P PDCL3P4 SLC67A1-AS HOXB5 TXNP3 TCAP UBTFL7 ZNF232 KRT8P24 ZFPM2
CRB2 DNAJB12 ZNRF2P1 CTB-118P15.3 OR4A46P AC140725.7 THAP12P6 RP11-188C12.2 RP11-67H24.1 PLEKHG4B RHOQ YY1P2 AC067940.1 OR52M2P NCOR1P2 ZNF7 RP13-977E11.1 MTND3P10 RPL12P26 ZNF391 EIF2AP4 AC002985.3 FABP5P6 AC015977.5 RPL7AP7
ZNF736P6Y HMGN2P22 RPSAP7 CNOT4P1 AC003045.1 RPL23AP8 GTF2F2P2 CFHR2 ISCA2P1 RPS20P31 KLHL22 NBPF26 EEF1A1P33 RP11-167N4.4 CUBNP3 SOS1 MRPL16 RPS4XP16 NLRC5 KRT25 WDR13 PSORS1C2 RPL30P9 SDR39U1 XTBD1P1
OR10G6 RPL23AP76 FEM1AP2 DRGX RP11-529G21.3 BP-2168N6.3 RP11-529J17.1 RP13-488H8.1 ERICH6 SIMC1 ARPIN-AP3S2 LANCL1 HMGN1P30 PPIAP29 KLK9 RPSAP14 RP11-1084J3.1 RP11-432M8.18 RP11-536P16.2 RPL7P53 ACCS SLC8A3 RP11-159H20.3 ZNF585B RP4-663N10.3
TBXAS1 OR52E6 ZNF965P AC008069.2 RP11-321L2.3 AC013429.4 RP11-90K18.1 RPE65 DPY19L4 RP11-448N11.1 HCFC2P1 ZNF57 AC006548.19 SORD PELI2 HMGN1P11 RPS20P25 UBL5P1 AKR1E2 TAS2R42 HNRNPA1P21 SNX18P4 AF131216.1 RP11-399F4.1 H3C1
IDSP1 RP11-317N8.4 ZNF337 GTF2E1 AC005229.7 PTMAP3 TRIM43B SLC25A41 ATPSCKMT RP11-366M4.2 LAPTM4BP2 RPL21P75 RPS2P2 FBXW9 SPA17P1 TAF9B AC002984.2 CFAP276 PCDHB2 CDH22 ARHGEF7 RP11-510M2.4 RP11-420K10.1 CTC-493P15.2 RPL5P28
CTD-2179L22.1 RP11-111F5.6 RP1-273G13.1 RP11-539D10.1 AC005779.2 KRT8P14 UBOX5 SPATA6 EIF4A1P3 DEFB4A PDGFD C10orf95 CACHD1 AIM2 RPL23AP59 NIPBL METTL8P1 RP11-205A8.3 OR7E91P GJB7 PPP4R4 AC068044.1 UBE2D3P2 RP11-298I3.5 RABGAP1
TXNDC8 RPL21P112 RPL35AP23 HNRNPKP4 DNAJC14 RP1-125I3.4 RPSAP52 MYL6B AC104843.4 KPNA6 PTER GLB1 IFT140 METTL26 CUBN DUSP5P2 HSP90B3P NRIP2 RP11-794C22.2 EDN2 TECTA AL049758.2 WI2-2118C23.2 BOLA3P4 CPB2
NOA1 TERF1P1 WDR45BP1 TPT1P13 TRIM9 SRMP1 ATP5MC2 RPL12P15 TRAV17 MYZAP RP11-100E13.3 RPS6KB2 RP11-452D2.2 AC009414.1 SUGT1P2 NUP93 CLK2P1 RPL21P106 POC5 CYP51A1P2 TMEM186 RP11-305E17.4 KBTBD7 NDUFAF3 RP11-618N24.1
PGPEP1L RP11-336N8.3 GUCY2D RPL7AP34 RP3-393E18.1 PPP1R1B ARL5B ENTREP1 RP1-179P9.3 SIRAL2 CWC25 RP11-216M21.1 RPL7P27 RPL23AP6 IFT80 HRK AC006987.4 CREB3 MYO5BP1 FGF17 RP11-220H4.6 CLIP4 CLDN15 FXN AFG3L1P
PCCB ERMARD RP11-452G18.2 AIP FERMT1 BIN2P2 RPS21P4 PFKFB4 CCNDBP1 RETREG3 KB-1090H4.2 JAK3 TASP1 AC017080.1 AC092155.1 AC003006.7 RP11-133K1.1 ALOXE3 RPL21P33 CTC-563A5.4 SEH1L ZMYND11 RP11-558O12.1 RP11-551L14.8 DNAJA1P4
